Organism: Homo sapiens
Source: Gene Ontology annotations
Aspect: biological process
Evidence codes: IDA direct assay; IEA electronic annotation; IMP mutant phenotype

Genes annotated directly (6):
- SLC25A15 (solute carrier family 25 member 15): involved in, IDA PMID:12807890
- SLC25A2 (solute carrier family 25 member 2): involved in, IDA PMID:26403849
- SLC25A29 (solute carrier family 25 member 29): involved in, IDA PMID:24652292
- SLC66A1 (solute carrier family 66 member 1): involved in, IDA PMID:34344826
- SLC7A1 (solute carrier family 7 member 1): involved in, IDA PMID:10485994
- SLC7A2 (solute carrier family 7 member 2): involved in, IMP PMID:37198486

Genes annotated directly: involved in, IEA (5):
SLC66A1LP, SLC7A3, SLC7A6, SLC7A9, TMEM44

GO term: L-lysine transmembrane transport
The directed movement of L-lysine across a membrane.
Identifier: GO:1903401
Parent terms: is a L-lysine transport; is a L-alpha-amino acid transmembrane transport
Child terms with annotated genes: L-lysine import across plasma membrane (1)
